# regulation of plasminogen activation (GO:0010755)

Organism: Homo sapiens
Source: miEAA, GO Annotations indirect mature

microRNAs (76):
- hsa-miR-101-3p
- hsa-miR-106a-5p
- hsa-miR-1179
- hsa-miR-1266-3p
- hsa-miR-128-3p
- hsa-miR-1285-3p
- hsa-miR-141-5p
- hsa-miR-144-5p
- hsa-miR-146a-5p
- hsa-miR-1470
- hsa-miR-155-5p
- hsa-miR-16-5p
- hsa-miR-17-5p
- hsa-miR-181a-5p
- hsa-miR-18a-5p
- hsa-miR-192-5p
- hsa-miR-193a-3p
- hsa-miR-193b-3p
- hsa-miR-19a-3p
- hsa-miR-19b-3p
- hsa-miR-204-5p
- hsa-miR-20a-5p
- hsa-miR-2115-3p
- hsa-miR-215-5p
- hsa-miR-216a-3p
- hsa-miR-221-3p
- hsa-miR-23b-3p
- hsa-miR-27a-3p
- hsa-miR-27b-3p
- hsa-miR-3160-5p
- hsa-miR-3180-5p
- hsa-miR-3183
- hsa-miR-3187-5p
- hsa-miR-335-3p
- hsa-miR-335-5p
- hsa-miR-3681-3p
- hsa-miR-377-3p
- hsa-miR-378a-3p
- hsa-miR-3960
- hsa-miR-423-5p
- hsa-miR-4292
- hsa-miR-4308
- hsa-miR-4310
- hsa-miR-4446-5p
- hsa-miR-4467
- hsa-miR-4497
- hsa-miR-4530
- hsa-miR-4639-5p
- hsa-miR-4667-3p
- hsa-miR-4723-3p
- hsa-miR-4755-5p
- hsa-miR-4762-5p
- hsa-miR-4789-3p
- hsa-miR-5006-3p
- hsa-miR-513a-5p
- hsa-miR-5189-5p
- hsa-miR-551b-5p
- hsa-miR-605-5p
- hsa-miR-612
- hsa-miR-622
- hsa-miR-642a-5p
- hsa-miR-6721-5p
- hsa-miR-675-5p
- hsa-miR-6769b-3p
- hsa-miR-6791-5p
- hsa-miR-6853-5p
- hsa-miR-6860
- hsa-miR-6885-3p
- hsa-miR-7111-3p
- hsa-miR-7152-5p
- hsa-miR-7157-5p
- hsa-miR-8072
- hsa-miR-8485
- hsa-miR-9-5p
- hsa-miR-922
- hsa-miR-939-3p
